Relations of Homo sapiens ZFP36 in MSigDB transcription factor motif sets, through Pathway Commons

ZFP36 has its expression controlled by EGR1; EGR2; EGR3; ITGAL; SP1.